GO term: positive regulation of protein localization to nucleolus
Species: Mus musculus
Database: Gene Ontology annotations
Description: Any process that activates or increases the frequency, rate or extent of protein localization to nucleolus.
Identifier: GO:1904751
Synonyms: positive regulation of protein localisation in nucleolus; positive regulation of protein localisation to nucleolus; positive regulation of protein localization in nucleolus; up regulation of protein localisation in nucleolus; up regulation of protein localisation to nucleolus; up regulation of protein localization in nucleolus
Parent terms: is a positive regulation of protein localization to nucleus; is a regulation of protein localization to nucleolus
Regulates: positively regulates protein localization to nucleolus
Aspect: biological process
Evidence codes: IDA direct assay; IEA electronic annotation; IMP mutant phenotype; ISO sequence orthology; ISS sequence or structural similarity

Genes annotated directly (7):
- Sigmar1 (sigma non-opioid intracellular receptor 1): involved in, ISO; IEA
- Pinx1 (PIN2/TERF1 interacting, telomerase inhibitor 1): involved in, IEA; ISO
- Tert (telomerase reverse transcriptase): involved in, IEA; ISO
- Npm1 (nucleophosmin 1): acts upstream of or within, IMP PMID:18625840 | involved in, IDA (has input Ttf1) PMID:20513429
- Nmd3 (NMD3 ribosome export adaptor): involved in, IEA; ISO
- Cacnb4 (calcium channel, voltage-dependent, beta 4 subunit): involved in, ISO; IEA
- Mcrs1 (microspherule protein 1): involved in, ISS; ISO
